microRNA set: negative regulation of protein dephosphorylation (GO:0035308)
Species: Mus musculus
Database: miEAA, GO Annotations mature

microRNAs (1):
mmu-miR-124-3p
